Organism: Homo sapiens
Source: Harmonizome dataset PFOCR Pathway Figure Associations 2024
Set type: pathway
Association: protein-pathway associations extracted from figures in published literature
Measurement: association by literature curation

Genes (34):
ABL1, CREB1, EGFR, EGR1, ELK4, EP300, EPAS1, ERBB2, ERBB4, ESR1, ETS1, FOXO1, FOXO3, FOXO4, HBP1, HSF1, MAP2K1, MAPK3, MAX, NCOA2, NR2F1, NR2F6, PIK3CA, PIK3CD, PIK3CG,
PRKACA, RARA, RELA, RET, SOX2, SPI1, SREBF1, SREBF2, ZBTB16

Gene list: PMC10502988__F8
Following CARNIVAL analysis (or re-uploading previous results) the user can carry out pathway enrichment and visualisation on the inferred signalling network (Pathway Figure Optical Character Recognition, )
Study: PMC10502988
Link: https://pfocr.wikipathways.org/figures/PMC10502988__F8.html
